Structure: ABalppppppp
Species: Caenorhabditis elegans
Database: Alliance of Genome Resources curated wild-type expression
Description: embryonic cell
Identifier: WBbt:0006599
Parent terms: is a embryonic cell

Genes expressed here (2):
- egl-18 (Putative transcription factor egl-18): (Nematoda Life Stage, in situ reporter) PMID:11532911
- elt-6 (Transcription factor elt-6): (Nematoda Life Stage, in situ reporter) PMID:11532911
